# extracellular exosome assembly

Organism: Gallus gallus
Source: Gene Ontology annotations
Aspect: biological process
Evidence codes: IEA electronic annotation

The aggregation, arrangement and bonding together of a set of components to form an extracellular vesicular exosome, a membrane-bounded vesicle that is released into the extracellular region by fusion of the limiting endosomal membrane of a multivesicular body with the plasma membrane. Exosomes are defined by their size, which generally ranges from 30 nm to 100 nm.

Genes annotated directly (1):
- CD34 (CD34 molecule): involved in, IEA

Identifier: GO:0071971
Synonyms: extracellular vesicular exosome assembly
Parent terms: is a vesicle organization; is a organelle assembly; part of extracellular exosome biogenesis
